# voltage-gated ion channel activity (GO:0005244)

Organism: Danio rerio
Source: FishEnrichr library GO Molecular Function 2018
Set type: genes annotated to a Gene Ontology molecular function

Genes (10):
gjd2b, grin1a, grin1b, grin2aa, grin2ab, grin2bb, grin2cb, grin2da, kcnd2, si:ch73-390b10
